GO term: glutamate decarboxylase activity
Species: Candida dubliniensis CD36
Database: Gene Ontology annotations
Description: Catalysis of the reaction: L-glutamate = 4-aminobutanoate + CO2.
Identifier: GO:0004351
Parent terms: is a carboxy-lyase activity
Aspect: molecular function
Evidence codes: IEA electronic annotation

Genes annotated directly (1):
- CD36_10760 (putative glutamate decarboxylase): enables, IEA
